CD4+ Effector Memory T 2 CL0001044
Homo sapiens, Enrichr library Azimuth Cell Types 2021

Set type: marker genes of a cell type
Resource: https://azimuth.hubmapconsortium.org/

Genes (10):
CD3D, CD3E, CD3G, CD4, CD40LG, GZMK, IFNG-AS1, MALAT1, TIGIT, TRAC
